CHOP-ATF4 complex
Gallus gallus, Gene Ontology annotations

A heterodimeric transcription factor complex that is composed of CHOP (C/EBP homology protein, GADD153) and ATF4 (activating transcription factor 4, also known as cAMP response element binding protein-2/CREB-2) subunits.

Identifier: GO:1990617
Synonyms: ATF4-CHOP heterodimer; CHOP-ATF4 heterodimer; CHOP-CREB-2 complex; CHOP/ATF4 complex; GADD153-ATF4 complex
Parent terms: is a RNA polymerase II transcription regulator complex
Aspect: cellular component
Evidence codes: IEA electronic annotation

Genes annotated directly (1):
- ATF4 (activating transcription factor 4): part of, IEA
